Cell type: sst GABAergic interneuron, allen brain
Species: Homo sapiens
Database: Human Reference Atlas ASCT+B tables
Organ: allen brain

Gene markers (35):
AC011586.2, AC046195.2, AC109466.1, AC113347.4, ADAMTSL1, ADGRG6, CDH7, COL19A1, EDNRA, EPB41L4A, EYA2, EYA4, FBN2, HGF, HPSE2, HTR2C, LPAR1, LYPD6, MME, MSR1, NDST4, NIBAN1, PIEZO2, PRLR, PROM1,
QRFPR, RELN, SAMD3, SLC17A8, SLC27A6, SPHKAP, STK32A, STK32B, TRPC6, VCAN
